# negative regulation of dermatome development

Organism: Mus musculus
Source: Gene Ontology annotations
Aspect: biological process
Evidence codes: IDA direct assay

Any process that decreases the rate, frequency, or extent of the progression of the dermatome over time, from its initial formation to the mature structure. The dermatome is the portion of a somite that will form skin.

Genes annotated directly (1):
- Sfrp2 (secreted frizzled-related protein 2): involved in, IDA PMID:10654605

Identifier: GO:0061185
Parent terms: is a negative regulation of embryonic development; is a regulation of dermatome development
Regulates: negatively regulates dermatome development
